Organism: Homo sapiens
Source: DisGeNET, all sources
Class: Disease or Syndrome

Score 0.3 or more (1):
HMOX1

Score 0.1 to 0.3 (38):
POLG, SLC25A4, ATP7A, TYMP, MT-CO1, MT-CO2, MT-CO3, MT-ND1, MT-ND4, MT-ND5, MT-ND6, MT-TF, MT-TH, MT-TL1, MT-TQ, MT-TS1, MT-TS2, MT-TW, PRKN, PODXL, SNCA, SON, UCHL1, DNAJC6, POLG2,
PARK7, CLASP1, HTRA2, RRM2B, VPS13C, TMEM70, TWNK, SELENON, IRF2BPL, PINK1, LRRK2, AFG2A, RNU4ATAC

Score below 0.1, mostly text-mined (56):
GCG, GHSR, ALB, GABPA, MLN, NFE2L2, SYMPK, ABL2, AMBP, APOE, FAS, ARG1, STS, RERE, CCK, CHAT, CSF1, DUSP1, FAAH, FOXF1, FOXF2, GFAP, GH1, GLP1R, HCRTR1,
HTR4, IL1B, IL6, KIT, MRC1, NOS1, OPRM1, PAEP, PDGFRA, MAPK8, PRL, SCN10A, SI, SRF, TAC1, TNF, MGAM, GPR55, CCR9, CD160, PART1, B3GAT1, ANO1, RCBTB1, SOX6,
EHMT1, RETNLB, MLIP, NPNT, GOLGA6A, AK6

Disease: Gastroparesis
UMLS: C0152020
